Organism: Homo sapiens
Source: ChEA3 tissue library, hematopoietic
Content: genes co-expressed with the factor in samples of this tissue

Co-expressed genes (300):
ARAP1, SPI1, PLXNB2, PPP1R9B, GNAI2, ARHGEF1, EHBP1L1, CSK, COTL1, GMIP, TCIRG1, NBEAL2, INPPL1, EFHD2, GRK2, PLCB2, ANAPC2, ZBTB7B, PNPLA6, SH3BP1, MARK2, RARA, SEPTIN9, NEURL4, PBX2,
ARRB2, TMEM259, MYH9, PKN1, SRRM2, CSNK1G2, PPP1R12C, NCOR2, CSF1R, FLNA, RASAL3, PITPNM1, DCAF15, SUN2, TELO2, ARHGAP4, CIC, CLCN7, PRR12, ZNF316, WAS, SBNO2, VASP, RNF166, CYBA,
MYO1F, CTSZ, PREX1, DOCK2, TTYH3, LRCH4, CORO1A, RXRA, ARHGAP45, UNC93B1, NDOR1, PSAP, OGFR, FMNL1, MYO1G, SLC49A3, PIEZO1, HDAC10, DGKZ, MYO9B, PPP6R1, CLASRP, SH3BP2, C10orf105, RIN3,
ZYX, TLN1, PRKACA, RAPGEF1, ARHGDIA, LIMD2, AKT1, CARD9, ESRRA, RP5-966M1.6, RGS19, RAB5C, ATXN2L, GNB2, USP19, LENG8, FCGR2C, CICP14, ZNF865, WDR1, MAP3K11, GNB1, SIPA1, TSC22D4, LILRA1,
ABHD17A, ARHGEF2, DNM2, HNRNPUL1, TRAPPC14, ZMIZ2, TNFRSF1B, IMPDH1, LILRB2, MTA1, KMT2D, ACAP3, RAB35, LMF2, RALY, SH3BP5L, CAPN15, KCNAB2, LASP1, APOBR, PARP10, MSN, ATXN7L3, TNFRSF8, JUNB,
FBXL19, LTB4R2, ATP13A1, CROCC2, FURIN, HCK, NADK, PRRC2A, CORO1B, STK10, CHD3, GPR20, U2AF2, ISY1-RAB43, SNRNP70, PFN1, RASGRP2, GRK6, RP11-958N24.1, USF2, ZMYND15, KIFC2, REXO1, FLII, ITGB2,
MAN2B1, SF3A2, CCDC88B, SBF1, NOTCH1, KLF16, NPEPL1, DNAJC5, STAT6, HNRNPUL2-BSCL2, PCNX3, INTS1, AP5Z1, NOP9, TMEM102, KNDC1, PPP6R2, MAP7D1, SDF4, CHMP4B, SCAF1, PFKL, MGAT1, SLC6A6, DENND4B,
CYP4F22, SLC38A10, TMC6, INO80E, KDM5C, RP11-120K18.3, RNASET2, CHPF2, DDX39B, ADCY7, HNRNPL, FBRS, GAA, MAZ, PNPLA2, AP3D1, SENP3, UNC13D, MAPK8IP3, CEP131, ACTN4, APH1A, NELFB, FCGR3A, NUMA1,
TYK2, ELF4, ZDHHC8, HCFC1, TGFB1, TBC1D9B, MS4A14, GPBAR1, STK40, CNOT3, TEPSIN, KCNH3, PLXND1, VSIR, TRAF7, ACADVL, BRD2, ARFGAP1, UBALD1, LRRC25, ZNF598, SH2B2, ABHD16B, SF1, WDR81,
PKD1P1, SSBP4, FGR, ARHGEF18, PTBP1, TNRC18, ERF, ZNF768, CFL1, BAG6, SART1, NCKAP1L, TGOLN2, GRINA, FBXW5, ARHGAP27, MTA2, ARHGAP30, EIF4H, TESK1, GRAMD4, HK3, RPS6KA4, NSMF, SIGLEC22P,
SRCAP, POLR2A, EEF2, OLIG1, HLA-B, PLEKHM2, AP1B1, ACIN1, OS9, GSK3A, RP4-816N1.8, ATG16L2, UNC119, FAM110A, KHSRP, NOP53, MBD6, RP11-1212A22.1, NRROS, DOT1L, MYO15B, ITGAL, ACTR2, RAB40C, AC079325.6,
CDH23, LYNX1, DAGLA, CLPTM1, WASH5P, GANAB, PRAM1, DDX17, PGAP6, PLEC, OSBPL5, PTK2B, PHRF1, WDTC1, PTPN23, LPCAT1, LAMP1, MGAT4B, APLP2, DLG4, IKBKG, TNK2, TAP2, RASA3, ZNF646

Transcription factor: ZNF710 (zinc finger protein 710)
